Organism: Caenorhabditis elegans
Source: Gene Ontology annotations
Aspect: biological process
Evidence codes: IBA biological aspect of ancestor; IEA electronic annotation

Genes annotated directly (5):
- gcsh-2: involved in, IEA; IBA
- M04B2.4 (FAD-dependent oxidoreductase domain-containing protein 1): involved in, IBA
- gcsh-1: involved in, IEA; IBA
- gcst-1 (Aminomethyltransferase): involved in, IBA
- gldc-1: involved in, IBA

GO term: glycine decarboxylation via glycine cleavage system
The chemical reactions and pathways resulting in the breakdown of glycine by oxidative cleavage to carbon dioxide, ammonia, and a methylene group, mediated by enzymes of the glycine cleavage complex.
Identifier: GO:0019464
Parent terms: is a glycine catabolic process
